hydroperoxy icosatetraenoate dehydratase activity
Xenopus tropicalis, Gene Ontology annotations

A hydroperoxy icosatetraenoate = an oxoicosatetraenoate + H2O.

Identifier: GO:0106256
Parent terms: is a hydro-lyase activity
Aspect: molecular function
Evidence codes: IEA electronic annotation

Genes annotated directly (2):
- tbxas1 (thromboxane A synthase 1): enables, IEA
- ptgis (prostaglandin I2 (prostacyclin) synthase): enables, IEA
